HP_NEVUS_FLAMMEUS
Homo sapiens, MSigDB 2026.2.Hs, Human Phenotype Ontology

Nevus flammeus. A congenital vascular malformation consisting of superficial and deep dilated capillaries in the skin which produce a reddish to purplish discolouration of the skin. [https://orcid.org/0009-0006-4530-3154, PMID:22483320]

Exact source: HP:0001052

Members (53):
IGF2, NXN, EDEM3, CDKN1C, IFT140, LIMK1, SPTSSA, DVL1, VPS37D, GTF2IRD2, CLIP2, EIF4H, FKBP6, DIS3L2, FZD2, SMC3, ASXL1, ASXL2, FRA10AC1, SETBP1, RFC2, KRAS, RBM8A, SLC26A2, PLP1,
TGFB3, KCNQ1, BUD23, TRIM37, GTF2I, ELN, TMEM270, TBL2, PIK3CA, FGFR1, NEK9, LBR, METTL27, NCF1, WNT5A, ROR2, DVL3, MED25, KCNQ1OT1, DNAJC30, BAZ1B, H19, CDK10, PUF60, CDK13,
STX1A, GTF2IRD1, GNAQ
